Organism: Homo sapiens
Source: Harmonizome dataset HMDB Metabolites of Enzymes
Set type: metabolite
Association: protein-metabolite associations by manual literature curation
Measurement: association by literature curation

Genes (34):
APOA1, APOA4, APOA5, APOB, APOC3, APOE, CD36, CEL, CES1, CETP, CPT1A, CPT1B, CPT2, DGAT1, DGAT2, LIPA, LIPC, LIPE, LIPF, LIPG, LPL, MGLL, MOGAT1, MOGAT2, MOGAT3,
MTTP, P4HB, PLB1, PNLIP, PNLIPRP1, PNLIPRP2, PNPLA3, PNPLA4, SLC27A1

Gene set: TG(24:1(15Z)/16:0/20:3n6)
Link: http://www.hmdb.ca/metabolites/HMDB51953
